Organism: Homo sapiens
Source: Enrichr library Azimuth 2023
Set type: marker genes of a cell type
Resource: https://azimuth.hubmapconsortium.org/

Genes (9):
PKHD1 PAX2 NAALADL2 PAX8 DCDC2 COBLL1 PATJ BMPR1B GATA3

Set: Fetal Development-L1-Ureteric Bud Cells
